# Arp2/3 complex-mediated actin nucleation

Organism: Dictyostelium discoideum
Source: Gene Ontology annotations
Aspect: biological process
Evidence codes: IBA biological aspect of ancestor; IDA direct assay; IEA electronic annotation; TAS traceable author statement

The actin nucleation process in which actin monomers combine to form a new branch on the side of an existing actin filament; mediated by the Arp2/3 protein complex and its interaction with other proteins.

Genes annotated directly (2):
- arpB (actin related protein 2): involved in, IDA PMID:15496465; TAS PMID:15726806; IBA
- arpC (actin related protein 3): involved in, IBA

Genes annotated directly: involved in, IEA; IBA (6):
- arcA (actin related protein 2/3 complex, 41 kDa subunit)
- arcE (actin related protein 2/3 complex, 16 kDa subunit)
- arcD (actin related protein 2/3 complex, 20 kDa subunit)
- arcC (actin related protein 2/3 complex, 21 kDa subunit)
- arcB (actin related protein 2/3 complex, 34 kDa subunit)
- DDB_G0292878 (hypothetical protein)

Identifier: GO:0034314
Synonyms: actin filament branch nucleation; branched actin filament nucleation
Parent terms: is a actin nucleation
